Transcription factor: ZNF326 (zinc finger protein 326)
Species: Homo sapiens
Database: ChEA3 tissue library, prostate
Content: genes co-expressed with the factor in samples of this tissue

Co-expressed genes (300):
TM2D1, RNPC3, SLC16A4, USP48, EVI5, PTBP2, SPATA6, SRSF10, DNAI4, NCMAP, FGGY, SLC35D1, RSRP1, SRSF11, SRSF4, S100PBP, TMEM236, MASP2, CEPT1, OTUD3, FAM76A, AMY2B, ST8SIA5, FBXO48, TRIM33,
FPGT-TNNI3K, ZMYM6, F2RL3, SGIP1, MYSM1, MTF2, SEPTIN14, SFPQ, SYDE2, OPRD1, PALMD, LEPR, DRAXIN, MITD1, RHD, RHBG, AK9, MAS1, TUT4, CFAP74, AKR7L, OSBPL9, MORN1, RP11-386I23.1, DNAJC16,
SLC24A2, DMC1, SERPINA10, RP11-486B10.4, TSLIG1, ZFP69, CFAP107, MCOLN3, TCEANC2, RP11-169L17.3, MOGAT3, PHTF1, CASS4, DHDDS, SPATA17, DMAP1, MACO1, COL24A1, BCL2L15, TTC34, ZRANB2, HP1BP3, DELEC1, IRAK1BP1, MYCBPAP,
DCDC2B, GOLGA2P11, GALR1, FAM47E, DNALI1, STPG1, ZNF234, LURAP1, RP11-231P20.2, FBXO42, FAM110D, RAB42, KCNA2, SLC30A2, GDAP2, AGO3, MDS2, CSF2RA, CFAP57, SLC5A9, EEIG2, ZNF436, CROCCP3, ADORA3, AC000367.1,
ZZZ3, MCM9, SH3GLB1, LEPROT, FMO5, SNIP1, TNFRSF9, MCOLN2, ZNF527, CTRC, PLA2G2D, CHRM5, CSMD2, ZBTB40, RPS15AP10, RP11-570L14.1, CACHD1, RGR, SPAG17, ZNF660, SRRM1, RP5-1052I5.2, CHP2, MACROD2, PLPPR4,
CASP9, ASPA, SPATA1, RAVER2, KCNG4, RHBDL2, MIER1, ADH4, PHACTR4, EFCAB7, RHOH, ZSWIM5, KCNC4, IQCC, UGT1A1, FAM169BP, ERICH3, DDI2, PRPF38B, AZIN2, ZYG11A, IL23R, PODNL1, SCN3B, SLC35A3,
CIMAP3, RWDD3, RP11-490K7.4, PRDM5, SLC25A34, INPP5B, TRAPPC3L, ZBTB8A, CA6, ZNF619, DIRAS3, GPR61, FOXO6, TEX35, SLFNL1, CCDC30, CFAP276, AC008914.1, TMC2, TEKT2, TSSK3, RP11-767N6.2, CCDC28B, WWOX, FAAHP1,
LHFPL5, TAL1, SLC30A7, SYT6, RP11-58A11.2, TNNI3K, TEX38, ZNF283, GPLD1, EPS15, RP11-465B22.3, RYR3, CCL16, PDE6A, AC010886.2, RP4-635E18.9, FOXL2NB, IFNLR1, KIF17, ZNF385D, PRDM16, AGMAT, GBP1, NPHP3, AC090154.1,
ANGPTL3, PLCD4, PLA2G5, WHAMMP2, CCDC17, RNF125, IL12RB2, FRA10AC1, FOXJ3, LCN15, ST7L, RNF115, B3GALT2, AK5, F2RL2, LIN28A, TRAPPC2, FTH1P1, GIPC2, MKNK1, MPP4, GRIK3, PRKAA2, EFCAB5, FAM167B,
RBMXL1, HNRNPR, MOB3C, ALG14, CYP4Z1, PYHIN1, KAZN, DDX11L9, AKR7A3, BMP8A, KCNA3, AC008759.1, PAFAH2, IZUMO1, GPX7, CEP126, ZNF697, CASP10, ANO7L1, STXBP3, RSPO1, EYA3, GFI1, CORT, TRMT13,
C2orf92, SYPL2, C1QTNF12, GMEB1, USP24, TFAP2E, HDIP1, ZNF347, GPR83, FADS6, SPATA6L, BEST4, EXTL1, ST6GALNAC3, HCRTR1, MAN1C1, WNT2B, TMIGD3, HNRNPA1P68, ARMH1, RPL21P135, GJA9, SHISAL2A, PPM1J, ELOCP19,
AP003068.18, CDC14A, ZFP42, IGFL4, CIROZ, CTD-2206N4.4, ZNF683, PDIK1L, TMEM234, RNF216P1, TNFRSF8, HMGB3P9, SLC25A53, PRDM7, NPPA, CD3G, RPH3A, LRRC74B, TLCD4-RWDD3, CATSPERB, KB-1980E6.2, CTCFL, TMEM213, CALML6, SLC1A7
